LYL1 (LYL1 basic helix-loop-helix family member)
Homo sapiens, ChEA3 tissue library, upper GI

Content: genes co-expressed with the factor in samples of this tissue

Co-expressed genes (300):
TMCC2 GYPA CR1L ARG1 EPB42 RHAG ARL4A ALAS2 TRIM58 AHSP SERPINI1 MPP1 TENT5C HMBS HBM GLRX5 NF1P9 GMPR PRDM13 NRBF2P3 RP11-1084J3.1 KRT90P KRTAP5-7 SPDYE22P EEF1DP4
C11orf21 SPMIP3 HBQ1 TRMT112P6 RP11-453D16.2 PAICSP4 GNGT2 ACSM4 PPIAP31 SLC25A37 YPEL4 HADHAP1 AC002543.2 SLC4A1 SELENBP1 RP11-32P22.1 GAPDHP76 BLVRB OSBP2 FECH CICP11 HBBP1 SLC25A39 PHOSPHO1 KLF1
C2orf15 LPIN2 TMPRSS9 NTAN1P3 HEMGN OAZ1 DMRT2 RP11-266L9.1 BPIFC NCOA4 R3HDM4 RUNDC3A ALOX12P2 TSPAN32 AMY1A GCM1 BPGM CCNDBP1 RAB2B HPS1 BCL2L1 PIM1 GYPB PLEK2 NARF
ANK1 TESC CPEB4 TRIM60P18 RP11-195F19.5 EIF5 USP9YP4 RP11-428L21.2 NDEL1 FAM217A CYP4X1 ATG4A ANKRD26P1 MAP1LC3B C9orf78 KCNJ10 KEL GYPC GUK1 SLC2A1 TRPV2 MIMS2 SECISBP2 FGFR1OP2 ANKRD55
AMY1B RP11-341D18.2 TCL1A DYRK3 PCGF5 RPL21P122 RSAD2 PSMF1 FABP7 SCN2B RP11-74M13.4 TANK ZNF746 MED16 METTL21EP ISCU ATP13A5 UBB DCAF12 MYL4 E2F2 HBB FLCN GPR146 TEC
CDKN2D MAP2K3 SLC18A1 RAP2C RIPOR3 CHST11 GJA9 ELOF1 SEC62 CTD-2319I12.10 TMEM14B DCUN1D1 RP11-252A24.2 FBXW4P1 GGNBP1 SEC14L3 GCKR UCP2 CD177 ARL13B WDR26 NFE2 ERMAP RARRES1 NEIL2
RAP1GAP NT5DC4 ZNF451 TMX3 ATG14 DCK IL18R1 UBAC1 RBM38 PDCD10 CISD2 USP15 ANKRD9 MRPS35 HBD FBXO9 PLIN5 ADIPOR1 TRPC6 BSG H2BC11 GTF2B MOSPD1 CA13 RP11-648O15.1
SPTA1 CWC22 POM121L1P MSMO1 GAPDHP1 CCNB3P1 PNP RNF123 NAP1L6P CALCOCO1 ZNF556 COG2 CASP16P IQCF3 ATP1A4 KDM7A SLC40A1 AKR1B15 RIOK3 CHID1 PLA2G2C STK17B SLC2A3 MYO18A DMTN
FAM181B TCP11L2 PPME1 MORC3 DDI2 COX4I2 AC004824.1 AC004824.2 PPP2R5B GAB4 RAD23A TMEM200B MIEN1 SEC14L1 AC104389.1 KB-1980E6.2 RBX1 CA1 CNPPD1 PRRX1 CD46P1 GATA1 SLC25A19 KCNK5 ST6GALNAC4
TPT1P8 FOXO4 ABC13-47656900H15.1 RP11-242C24.2 GFUS MXI1 YBX3 FRG2B CHST2 ANKFY1 FBXO44 CCDC144BP DNAJC27 PPOX RP11-793K1.1 SPHAR KCNT1 DPM2 ZBTB8A BNIP3L RNF11 ATG2B NUGGC RICTOR CTB-33G10.1
ARL11 DNAAF6 CTD-2026D20.3 TAL1 SRSF8 TMEM229B HSPB2 FBXO36 USP32 LHPP SNX29 HMGN1P8 TTLL2 TRAK2 MARCHF3 RP11-327P2.7 MARCHF8 CPOX CDC34 SLC7A9 SDS TMEM9B HBG1 NATD1 CTD-3006G17.2
MLANA RPSAP45 AL049794.1 SOD1 RELB C10orf95 PAQR3 SMIM1 HCCS ZNF8 SEPTIN7P2 EGLN2 MYO15A MARF1 PPP6R1 HSPB2-C11orf52 PRDX2 ACKR1 SLC22A4 BAG2 UBE2F CYP2B7P PIM2 FIS1 IQCH
